# L689560

Organism: Homo sapiens
Source: DGIdb

Targets (5):
- CYP2D6 (cytochrome P450 family 2 subfamily D member 6 (gene/pseudogene)): DTC
- GRIN2A (glutamate ionotropic receptor NMDA type subunit 2A): inhibitor; GuideToPharmacology
- GRIN2B (glutamate ionotropic receptor NMDA type subunit 2B): inhibitor; GuideToPharmacology
- GRIN2C (glutamate ionotropic receptor NMDA type subunit 2C): inhibitor; GuideToPharmacology
- GRIN2D (glutamate ionotropic receptor NMDA type subunit 2D): inhibitor; GuideToPharmacology
